BCL11A (BCL11 transcription factor A)
Homo sapiens, ChEA3, Enrichr query co-occurrence library

Content: the 300 genes that most often appear with the factor in gene lists submitted for enrichment analysis

Co-occurring genes (297):
TCF7L2, BCL11B, FOXP1, NCOA3, NFIB, MEF2C, EGR1, CCND2, BHLHE40, AURKB, SOX4, ATP1B1, NFIA, NUAK1, CXCR4, MYC, HOOK1, LRIG1, PXDN, BACH2, ANK2, PTP4A3, AFF3, DPYSL2, SATB1,
PRKCB, MYH10, DNMT3A, ZEB2, HOOK2, FOS, CHEK2, CACNA2D3, DUSP6, NRXN1, GABRB3, KIT, PBX1, MEIS2, PKN1, PLPPR3, TRIO, LEF1, EBF1, CELF2, JUN, PTEN, BASP1, ARID1B, PIK3R1,
MYB, MYT1L, AUTS2, NAV2, VCAN, ID2, HHAT, SERPINB8, SMIM29, DLEC1, MEIS1, EPHA4, ENC1, BCL2, CHD6, SOX11, CADM1, TBL1XR1, NR4A2, KDM5B, ETS1, RGS2, CCND1, RUNX1T1, CELSR1,
CD44, DDIT4, THBS1, MAFB, CDK6, SETBP1, SYT1, FGFR1, ID3, ITM2C, ABLIM1, EFNB2, CYRIA, SGK1, DDR2, CACNA1A, CD24, KLF6, MED13L, DCLK1, MARCKS, COBL, FOSL2, TRIB2, ARID5B,
RORA, TOX, PLPP3, ATF3, LGALS12, MTSS1, DPYSL3, IRS2, TRAF3, KMT2C, VIM, RASGRP1, ANKRD11, PRDM1, ZFP36L1, AXL, ALCAM, KLF4, VAV3, MYCN, PDPK1, SLC38A1, BCL6, KDM6B, ANK1,
PCDH7, SORL1, RIPOR2, PHLDA1, TNRC6B, NR2F2, MKI67, HDAC9, GRIA2, FZD9, EGR2, CHD3, IRF8, LPAR1, TXNIP, GJA1, CYFIP2, ARL4C, SCN2A, FOXO1, CHD7, IKZF1, COL1A1, CREBBP, GRIN2B,
FGFR2, IGF1R, ANK3, ANXA1, CDKN1A, PMEPA1, MRTFA, MAF, STMN1, ZFHX3, NCAM1, BTG2, PMAIP1, CXCL12, NTRK2, FGFR3, RNASE12, JAG1, ST6GAL1, LMO2, SULF2, BCAT1, ABCA1, VEGFA, ELAVL2,
NRP1, MLF2, PLK2, SOX9, DACH1, MAPT, KCNQ2, TOP2A, PSAT1, SERPINE2, EFNA5, SMARCA2, TNS3, SMARCA4, DAPK1, TNIK, JARID2, ROBO1, TBR1, SEMA6A, AHNAK, FN1, ETV1, GATA3, JPH3,
NELL2, LMO4, PTPRD, ABR, CNTNAP2, CDH2, METAP2, CITED2, GSE1, ZBTB16, GAP43, DUSP12, PRKCA, ZFP36L2, IGFBP5, SRRM2, TCF7L1, CD83, TGFBI, CXCL10, IGFBP2, CHST15, FLRT2, EGR3, CA2,
SLC7A5, BTG1, ARID1A, NDRG1, ZBTB20, DUSP4, RRM2, SNCA, TENM4, CADPS2, PDE4D, HMGA2, VSNL1, TRPS1, MPPED2, KMT2E, ELMO1, TSC22D1, PDE4B, CDCA7, NFIX, LONP1, NR4A3, RUNX1, CTDSP2,
FLNB, GNAS, MAP1B, ID1, CENPF, CHD2, LPL, P2RX5, CBFA2T3, ADGRL2, ADM, RIMS1, FYN, EP300, JUNB, PSD3, SFRP1, DSCAM, SATB2, NOTCH1, NR3C2, SLC2A3, KCNMA1, FBXO11, SPRY2,
MN1, TSPAN13, PHACTR1, DUSP5, PLCB1, MECOM, CTNNB1, HIVEP2, SOCS2, SRGAP3, TIAM1, GATD3, JUP, RTN1, CXXC5, NAV1, FLRT3, CDH11, NREP, CDK14, NCALD, STXBP1
